# mucus layer

Organism: Mus musculus
Source: Gene Ontology annotations
Aspect: cellular component
Evidence codes: IDA direct assay; IEA electronic annotation; ISO sequence orthology

An extracellular region part that consists of a protective layer of mucus secreted by epithelial cells lining tubular organs of the body such as the colon or secreted into fluids such as saliva. Mucus is a viscous slimy secretion consisting of mucins (i.e. highly glycosylated mucin proteins) and various inorganic salts dissolved in water, with suspended epithelial cells and leukocytes.

Genes annotated directly (7):
- Aldh3a1 (aldehyde dehydrogenase family 3, subfamily A1): is active in, IEA; ISO
- Fcgbp (Fc fragment of IgG binding protein): located in, IEA
- Fcgbpl1 (Fc fragment of IgG binding protein like 1): located in, IEA
- Muc2 (mucin 2): is active in, IDA (part of intestine goblet cell) PMID:35337837 | located in, ISO; IEA
- Muc5ac (mucin 5, subtypes A and C, tracheobronchial/gastric): located in, ISO; IEA
- Muc5b (mucin 5, subtype B, tracheobronchial): located in, IEA
- Zg16 (zymogen granule protein 16): located in, IDA PMID:27849619

Genes annotated directly: is active in, ISO (5):
- Akr1b10 (aldo-keto reductase family 1, member B10)
- Akr1b7 (aldo-keto reductase family 1, member B7)
- Akr1b8 (aldo-keto reductase family 1, member B8)
- Aldh1a1 (aldehyde dehydrogenase family 1, subfamily A1)
- Aldh1a7 (aldehyde dehydrogenase family 1, subfamily A7)

Identifier: GO:0070701
Synonyms: mucous; mucous layer; mucus
Parent terms: is a cellular anatomical structure; part of extracellular region
Child terms with annotated genes: inner mucus layer (1); outer mucus layer (1)
